Organism: Homo sapiens
Source: Gene Ontology annotations
Aspect: biological process
Evidence codes: IDA direct assay; IEA electronic annotation; NAS non-traceable author statement

Genes annotated directly (7):
- TMEM219 (transmembrane protein 219): involved in, NAS PMID:23972995
- IL13RA2 (interleukin 13 receptor subunit alpha 2): involved in, NAS PMID:23972995
- FOSL2 (FOS like 2, AP-1 transcription factor subunit): involved in, IDA PMID:16327802
- JUN (Jun proto-oncogene, AP-1 transcription factor subunit): involved in, IDA PMID:16327802
- IL13 (interleukin 13): involved in, NAS PMID:23972995
- CHI3L1 (chitinase 3 like 1): involved in, NAS PMID:23972995
- COL3A1 (collagen type III alpha 1 chain): involved in, IEA

Complexes and other annotated entities (1):
- Chitinase 3-like-1-tmem219-interleukin-13 receptor-ligand alpha-2 signalling complex: involved in, NAS PMID:23972995

GO term: transforming growth factor beta1 production
The appearance of transforming growth factor-beta1 due to biosynthesis or secretion following a cellular stimulus, resulting in an increase in its intracellular or extracellular levels.
Identifier: GO:0032905
Synonyms: TGF-B1 production; TGFB1 production; transforming growth factor-beta1 production
Parent terms: is a transforming growth factor beta production
